Organism: Homo sapiens
Source: KEA3, STRING.bind library
Content: physical partners from STRING

Interacting proteins (36):
ABLIM1, ABLIM2, ABLIM3, CDC42, DCC, FNDC1, GNA11, GNA14, GNA15, GNAQ, IGDCC3, IGDCC4, MAPK1, MAPK11, MAPK12, MAPK13, MAPK14, MAPK15, MAPK3, MAPK4, MAPK6, MAPK7, NCK1, NCK2, NEO1,
NTN1, PASK, PRTG, PTK2, PTK7, RAC1, RAC2, RAC3, SDK2, SRC, WASL

Kinase: TRIO (trio Rho guanine nucleotide exchange factor)
